Organism: Homo sapiens
Source: DisGeNET, all sources
Class: Pathologic Function

Score 0.3 or more (9):
- ALB (albumin)
- MAPK14 (mitogen-activated protein kinase 14)
- NFE2L2 (NFE2 like bZIP transcription factor 2)
- NOS2 (nitric oxide synthase 2)
- NOS3 (nitric oxide synthase 3)
- RELA (RELA proto-oncogene, NF-kB subunit)
- TGFB1 (transforming growth factor beta 1)
- KEAP1 (kelch like ECH associated protein 1)
- CYGB (cytoglobin)

Score 0.1 to 0.3 (1):
- FGF19 (fibroblast growth factor 19)

Score below 0.1, mostly text-mined (3):
FLT1, VEGFA, WT1

Disease: Hepatic Insufficiency
UMLS: C1306571
